Organism: Homo sapiens
Source: Alliance of Genome Resources disease annotations
Evidence codes: IAGP association of genotype and phenotype

Associated genes (1):
- CLCN1 (chloride voltage-gated channel 1): implicated, IAGP

Disease: Becker disease
A myotonia congenita that is characterized by muscle stiffness and an inability of the muscle to relax after voluntary contraction and that has material basis in homozygous or compound heterozygous mutation in the gene encoding skeletal muscle chloride channel-1 (CLCN1) on chromosome 7q34.
Identifier: DOID:0081335
Synonyms: CONGENITAL MYOTONIA, AUTOSOMAL RECESSIVE FORM; Myotonia Congenita, Autosomal Recessive
Parent terms: is a autosomal recessive disease; is a myotonia congenita
